GO term: regulation of TORC1 signaling
Species: Xenopus tropicalis
Database: Gene Ontology annotations
Description: Any process that modulates the frequency, rate or extent of TORC1 signaling.
Identifier: GO:1903432
Synonyms: regulation of TORC1 signal transduction
Parent terms: is a regulation of TOR signaling
Regulates: regulates TORC1 signaling
Child terms with annotated genes: negative regulation of TORC1 signaling (15); positive regulation of TORC1 signaling (22)
Aspect: biological process
Evidence codes: IEA electronic annotation; ISS sequence or structural similarity

Genes annotated directly (2):
- kics2 (chromosome 12 open reading frame 66KICSTOR subunit 2): acts upstream of or within, IEA
- samtor (S-adenosylmethionine sensor upstream of mTORC1): acts upstream of or within, ISS

Further genes annotated to more specific terms (36):
akt1s1, atm, atxn3, castor1, castor2, deptor, deptorl, flcn, gpr137b, gpr137c, klhl22, lamtor1, lamtor2, lamtor3l, lamtor4, lamtor5, mios, nprl2, nprl3, otud5, prmt1, rheb, rhebl1, rnf152, rraga,
rragc, rragd, seh1l, sesn1, sesn2, sesn3, stambpl1, tsc2, wac, wdr24, wdr59
